Organism: Rattus norvegicus
Source: Gene Ontology annotations
Aspect: biological process
Evidence codes: IBA biological aspect of ancestor; IDA direct assay; IEA electronic annotation; ISO sequence orthology; ISS sequence or structural similarity

Genes annotated directly (11):
- AABR07039936.1: involved in, IEA; IBA
- Aifm2 (AIF family member 2, ferroptosis suppressor): involved in, IEA; ISO
- Cbr1 (carbonyl reductase 1): involved in, ISS; ISO
- Cbr1l1 (carbonyl reductase 1 like 1): involved in, ISS; ISO
- Cbr1l2 (carbonyl reductase 1 like 2): involved in, ISS; ISO
- Cbr3 (carbonyl reductase 3): involved in, IEA
- Ggcx (gamma-glutamyl carboxylase): involved in, IBA; ISO
- Nqo1 (NAD(P)H quinone dehydrogenase 1): involved in, IDA PMID:8999809; IEA; ISO
- Prss53 (serine protease 53): involved in, IEA
- Vkorc1: acts upstream of or within, ISO | involved in, IEA; ISS; IBA; ISO
- Vkorc1l1: involved in, IDA PMID:23928358; IEA; IBA; ISO

Further genes annotated to more specific terms (3):
Cbr1l3, Cyp4f40, Ubiad1

GO term: vitamin K metabolic process
The chemical reactions and pathways involving any of the forms of vitamin K, quinone-derived vitamins which are involved in the synthesis of blood-clotting factors in mammals. Vitamin K substances share a methylated naphthoquinone ring structure and vary in the aliphatic side chains attached to the molecule.
Identifier: GO:0042373
Synonyms: vitamin K metabolism
Parent terms: is a ketone metabolic process
Child terms with annotated genes: vitamin K biosynthetic process (1); vitamin K catabolic process (6)
